Gene set: Water Pollutants
Species: Homo sapiens
Database: Harmonizome dataset CTD Gene-Chemical Interactions
Link: http://ctdbase.org/detail.go?type=chem&acc=D014873
Set type: chemical
Association: gene-chemical associations by manual literature curation
Measurement: association by literature curation

Genes (8):
ESR1, IL1B, TNF, SMAD2, CTNNB1, AKT1, CCND1, IL6
